microRNA set: GO0060762 regulation of branching involved in mammary gland duct morphogenesis
Species: Homo sapiens
Database: miEAA, miRWalk GO mature

microRNAs (14):
hsa-miR-10a-5p, hsa-miR-155-5p, hsa-miR-16-5p, hsa-miR-186-5p, hsa-miR-193b-3p, hsa-miR-21-5p, hsa-miR-24-3p, hsa-miR-25-3p, hsa-miR-26b-5p, hsa-miR-30a-5p, hsa-miR-335-5p, hsa-miR-633, hsa-miR-744-5p, hsa-miR-92a-3p
